Set: NALTREXONE
Species: Homo sapiens
Database: Enrichr library DGIdb Drug Targets 2024
Set type: protein targets of a drug or compound
Resource: https://dgidb.org/

Genes (13):
GCG, OPRD1, DBH, OPRM1, ANKK1, DRD2, BAX, TAC1, ALDH2, AKR1C4, COMT, SIGMAR1, OPRK1
